PSCA
Homo sapiens, Harmonizome dataset Pathway Commons Protein-Protein Interactions

prostate stem cell antigen. This gene encodes a glycosylphosphatidylinositol-anchored cell membrane glycoprotein. In addition to being highly expressed in the prostate it is also expressed in the bladder, placenta, colon, kidney, and stomach. This gene is up-regulated in a large proportion of prostate cancers and is also detected in cancers of the bladder and pancreas. This gene includes a polymorphism that results in an upstream start codon in some individuals; this polymorphism is thought to be associated with a risk for certain gastric and bladder cancers. Alternative splicing results in multiple transcript variants. [provided by RefSeq, Feb 2010] (NCBI Entrez Gene Database, 8000)

Link: http://www.ncbi.nlm.nih.gov/gene/8000
Set type: interacting protein
Association: protein-protein associations from low-throughput or high-throughput protein-protein interaction data
Measurement: association by data aggregation

Genes (1):
ATP4A
